Gene list: langerhans
Species: Homo sapiens
Database: Harmonizome dataset GeneRIF Biological Term Annotations
Set type: biological term
Association: gene-biological term associations from literature-supported statements describing functions of genes
Measurement: association by literature curation

Genes (117):
AIM2 ARAF AVPR1B AXL BMP7 BRAF CALCA CAMP CASP8 CCL18 CCL2 CCL20 CCL4 CCL5 CCR5 CCR6 CCR7 CD163 CD1A CD1D CD207 CD274 CD34 CD70 CD83
CDH1 CFLAR CLDN1 CSF1 CSF2 CXCL13 DDC DEFB4A DICER1 DKK1 EFNA3 EPHA2 FADD FAM3A FAM3B FASLG FCER1A FLT3 FLT3LG GCG HLA-DQA2 HLA-DQB2 HNF1A HRH4 ID2
IDO1 IFNGR1 IL10 IL13 IL15 IL15RA IL16 IL17A IL1B IL1RN IL22RA1 IL3 IL34 IL6 INS INSR IRF3 ITPA JAG2 JAK2 KITLG KRT5 LTF MAP2K1 MAP2K6
MCL1 ME2 MIR146A MKI67 MME NFKB1 NMNAT2 NOTCH1 OPRM1 P2RX7 PAX4 PDCD1 PDCD1LG2 PLIN1 PPARG PRKAA1 PRKAA2 PROM1 PTGDR PTPN6 RELB SEMA6A SLC1A2 SPI1 SPN
STAT3 TACSTD2 TGFB1 TGFBRAP1 TLR2 TLR4 TLR7 TLR8 TLR9 TNF TNFRSF11B TNFSF11 TP53 TSLP TTR WT1 ZDHHC17
